# Left Isomerism

Organism: Homo sapiens
Source: Human Phenotype Ontology gene annotations

A type of heterotaxy where some paired structures on opposite sides of the left-right axis of the body are symmetrical mirror images of each other, and have the morphology of the normal left-sided structures.

Genes with this phenotype in their diseases (4):
- CIROP (ciliated left-right organizer metallopeptidase): visceral heterotaxy 12 (OMIM:619702, 1/21)
- CIROZ (ciliated left-right organizer protein containing ZP-N domains): visceral heterotaxy 14 (OMIM:621080, 1/1)
- DNAH9 (dynein axonemal heavy chain 9): ciliary dyskinesia, primary, 40 (OMIM:618300, 1/5)
- SOX17 (SRY-box transcription factor 17): primary pulmonary hypertension 7 (OMIM:621248, 2/7)

Further genes annotated to more specific terms (1):
CFC1

Identifier: HP:0031854
Synonyms: Left-sided isomerism
Parent terms: is a Isomerism
Child terms with annotated genes: Left atrial isomerism (2)
